GO term: UDP-glucose 6-dehydrogenase activity
Species: Pseudomonas aeruginosa PAO1
Database: Gene Ontology annotations
Description: Catalysis of the reaction: H2O + 2 NAD+ + UDP-alpha-D-glucose = 3 H+ + 2 NADH + UDP-alpha-D-glucuronate.
Identifier: GO:0003979
Parent terms: is a oxidoreductase activity, acting on the CH-OH group of donors, NAD or NADP as acceptor
Aspect: molecular function
Evidence codes: IEA electronic annotation; ISS sequence or structural similarity

Genes annotated directly (2):
- PA3559 (nucleotide sugar dehydrogenase): enables, IEA
- PA2022 (UDP-glucose 6-dehydrogenase): enables, IEA; ISS
